Compound: PD182234
Species: Homo sapiens
Database: Probes & Drugs

Targets (16):
- GABRA1 (gamma-aminobutyric acid type A receptor subunit alpha1): biochemical pActivity 4.75
- GABRA2 (gamma-aminobutyric acid type A receptor subunit alpha2): biochemical pActivity 5.92
- GABRA3 (gamma-aminobutyric acid type A receptor subunit alpha3): biochemical pActivity 5.92
- GABRA4 (gamma-aminobutyric acid type A receptor subunit alpha4): biochemical pActivity 5.92
- GABRA5 (gamma-aminobutyric acid type A receptor subunit alpha5): biochemical pActivity 5.92
- GABRA6 (gamma-aminobutyric acid type A receptor subunit alpha6): biochemical pActivity 5.92
- GABRB1 (gamma-aminobutyric acid type A receptor subunit beta1): biochemical pActivity 5.92
- GABRB2 (gamma-aminobutyric acid type A receptor subunit beta2): biochemical pActivity 4.75
- GABRB3 (gamma-aminobutyric acid type A receptor subunit beta3): biochemical pActivity 5.92
- GABRD (gamma-aminobutyric acid type A receptor subunit delta): biochemical pActivity 5.92
- GABRE (gamma-aminobutyric acid type A receptor subunit epsilon): biochemical pActivity 5.92
- GABRG1 (gamma-aminobutyric acid type A receptor subunit gamma1): biochemical pActivity 5.92
- GABRG2 (gamma-aminobutyric acid type A receptor subunit gamma2): biochemical pActivity 4.75
- GABRG3 (gamma-aminobutyric acid type A receptor subunit gamma3): biochemical pActivity 5.92
- GABRP (gamma-aminobutyric acid type A receptor subunit pi): biochemical pActivity 5.92
- GABRQ (gamma-aminobutyric acid type A receptor subunit theta): biochemical pActivity 5.92
